regulation of blood volume by renal aldosterone
Mus musculus, Gene Ontology annotations

The process in which the hormone aldosterone decreases the rate of diuresis and natriuresis resulting in increased blood volume.

Identifier: GO:0002017
Synonyms: aldosterone mediated regulation of blood volume; renal regulation of blood volume by aldosterone
Parent terms: is a regulation of systemic arterial blood pressure by hormone; is a positive regulation of systemic arterial blood pressure
Aspect: biological process
Evidence codes: IEA electronic annotation; IMP mutant phenotype; ISO sequence orthology

Genes annotated directly (3):
- Cyp11b2 (cytochrome P450, family 11, subfamily b, polypeptide 2): acts upstream of or within, IMP PMID:16118390
- Hsd11b2 (hydroxysteroid 11-beta dehydrogenase 2): involved in, ISO; IEA
- Nr3c2 (nuclear receptor subfamily 3, group C, member 2): involved in, IMP PMID:24206662
